microRNA set: AGCCAGC
Species: Homo sapiens
Database: miEAA, miRBase Seed family mature

microRNAs (1):
- hsa-miR-6858-3p
